Phlebotomus duboscqi: curated Gene Ontology annotations
Source: UniProt-GOA
Evidence codes: IDA direct assay

defense response to Gram-positive bacterium (biological process, GO:0050830)
- P83404 (Defensin): involved in, IDA PMID:15557638

defense response to fungus (biological process, GO:0050832)
- P83404: involved in, IDA PMID:15557638

hematophagy (biological process, GO:0140106)
- M02 (Salivary protein 15a): involved in, IDA PMID:24092749
- K03 (Salivary protein 15b): involved in, IDA PMID:24092749

venom-mediated suppression of blood coagulation, intrinsic pathway (biological process, GO:0140184)
- M02: involved in, IDA PMID:24092749
- K03: involved in, IDA PMID:24092749

molecular sequestering activity (molecular function, GO:0140313)
- M02: enables, IDA PMID:24092749
- K03: enables, IDA PMID:24092749

extracellular region (cellular component, GO:0005576)
- P83404: located in, IDA PMID:15557638
